Organism: Homo sapiens
Source: Enrichr library Rare Diseases GeneRIF ARCHS4 Predictions
Set type: genes associated with a disease
Resource: https://www.ncbi.nlm.nih.gov/gene/about-generif

Genes (200):
FAIM2, SNCB, SEPTIN5, TMEM151B, MAPK8IP1, MEGF8, PPP2R2C, ITPK1, BTBD2, TOLLIP, PSD, AK5, PPP1R9B, TAOK2, ATP6V0A1, CALM3, RAB3A, IGSF8, STX1B, KCNJ9, ATXN7L3, NDRG4, CNTNAP1, CPLX1, SLC8A2,
ARL8A, FAM163B, PNPLA6, ARHGEF25, PLEKHB1, VAMP2, CIC, DNAJB2, TPPP, ATP2B2, PKD1, SDF4, SBF1, TMEM59L, SIRPA, PRNP, GNAO1, ATP1A3, SCAF1, CLPTM1, MAP7D1, RAB5C, FAM168A, KLC2, NRGN,
NGEF, NDFIP1, SPRYD3, SCN1B, STXBP1, APLP1, ACAP3, NCDN, GAS7, DNM1, MAPRE3, PLPPR2, RALGDS, DGCR2, HPCAL4, DGKZ, PCDHGC5, CHN1, PACSIN1, PPFIA3, SYN2, EPB41L1, HCN2, IQSEC1, LGI3,
PI4KA, KCTD2, GAA, GABARAPL1, KCNJ4, AGAP3, ARF3, MAP1A, ATP6V0C, SLC22A17, PLEKHM2, CLSTN3, NUCB1, YWHAG, ADD1, CLIP3, PPP2R5B, SLC6A17, MAP4, USF2, FBXL16, RP5-1187M17.10, RAB5B, SYNGR1, BCL2L2,
ZC3H7B, TFE3, NRXN2, DYNLL2, LAMP1, KIF5A, ATN1, MPRIP, ABCA2, DLG4, SNAP25, AGAP2, SYN1, SPTBN4, PAQR6, NDRG2, KCNH3, PSAP, CAMTA2, MAP3K10, GABRD, TMEM127, APP, SKI, CTIF,
DCTN1, SNPH, CEND1, MTURN, DNAJC5, CPLX2, ADGRB2, MAPK8IP3, PIP5K1C, SCAMP5, ADORA1, EPB41L3, GNB1, DIRAS1, CAMKK2, GIT1, LMTK3, CDC42BPB, TEF, PPP1R12C, NCS1, PRKAR1B, PPP3R1, IDS, ASPNAT,
NACC2, CAMK2A, CA11, TOM1L2, MTSS2, KIF1A, ZER1, GDI1, GPRC5B, SLC25A23, PLD3, FAM168B, OGFR, GRINA, ADAM11, TUBB4A, TBC1D9B, GRIN1, GABBR1, PDZD4, PRKACA, BRSK1, MINK1, RAB35, TMEM63B,
IQSEC2, TLE5, THRA, SLC12A5, ARHGEF2, RIMS3, CLIP2, LYNX1, NPTXR, SPTAN1, LMTK1, ARHGEF11, KCNC3, PNMA8B, CADM3, SYP, KIAA0513, WBP2, RUSC2, ABR, PHYHIP, YWHAH, SLC17A7, DAGLA, CHMP4B

Gene set: Alzheimer's disease without neurofibrillary tangles
